endothelial tube lumen extension involved in blood vessel lumen ensheathment
Danio rerio, Gene Ontology annotations

Any endothelial tube lumen extension that is involved in blood vessel lumen ensheathment.

Identifier: GO:1902355
Parent terms: is a endothelial tube lumen extension; part of blood vessel lumen ensheathment
Aspect: biological process
Evidence codes: IMP mutant phenotype

Genes annotated directly (1):
- cdh5 (cadherin 5): acts upstream of or within, IMP PMID:23698350
